Compounds and their targets, Probes & Drugs
Organism: Homo sapiens
Each line gives the genes, then the name.

LTA4H (biochemical pActivity 7.75) -> PD187213
LTA4H (biochemical pActivity 7.76) -> SC-57461A
LTA4H (biochemical pActivity 7.77); KCNH2 (cellular pActivity 5.7) -> PD180248
LTA4H (biochemical pActivity 7.89) -> PD187223
LTA4H (biochemical pActivity 7.96) -> JNJ-26993135
LTA4H (biochemical pActivity 7.96); KCNH2 (cellular pActivity 6.0) -> JNJ-10392980
LTA4H (biochemical pActivity 8.05) -> PD179882
LTA4H (biochemical pActivity 8.1); KCNH2 (biochemical pActivity 5.0) -> PD129667
LTA4H (biochemical pActivity 8.22) -> PD187238
LTA4H (biochemical pActivity 8.4) -> PD180245
LTA4H (biochemical pActivity 8.85) -> PD179019
LTA4H (cellular pActivity 5.32) -> PD220103
LTA4H (cellular pActivity 5.35) -> PD241912
LTA4H (inhibitor) -> DIHYDRORESVERATROL
LTA4H (inhibitor) -> PD005469
LTA4H (inhibitor) -> (4-fluorophenyl)(pyridin-4-yl)methanone
LTA4H (inhibitor) -> PD006365
LTA4H (inhibitor; biochemical pActivity 4.01) -> (4-(thiophen-2-yl)phenyl)methanamine
LTA4H (inhibitor; biochemical pActivity 4.27) -> PD006111
LTA4H (inhibitor; biochemical pActivity 6.55) -> N-[4-(benzyloxy)phenyl]glycinamide
LTA4H (inhibitor; biochemical pActivity 6.7) -> SC-22716
LTA4H (inhibitor; biochemical pActivity 6.74) -> PD005408
LTA4H (inhibitor; biochemical pActivity 7.21) -> PD006102
LTA4H (inhibitor; biochemical pActivity 7.2; cellular pActivity 8.31; drug target) -> Acebilustat
LTA4H (inhibitor; biochemical pActivity 7.3; cellular pActivity 7.27) -> DG-051
LTA4H (inhibitor; biochemical pActivity 7.7) -> N5-[4-(Phenylmethoxy)phenyl]-L-glutamine
LTA4H (inhibitor; biochemical pActivity 8.27); MME (inhibitor; biochemical pActivity 8.85); ANPEP (inhibitor; biochemical pActivity 8.54) -> compound 1a [PMID: 25692029]
LTB4R (agonist; biochemical pActivity 7.5) -> PD018256
LTB4R (agonist; biochemical pActivity 8.1); RORC (biochemical pActivity 5.75) -> PD021022
LTB4R (agonist; biochemical pActivity 9.8) -> [3H]LTB4
LTB4R (antagonist; biochemical pActivity 6.15); LTB4R2 (biochemical pActivity 8.28) -> ONO-4057
LTB4R (antagonist; biochemical pActivity 6.4) -> U-75302
LTB4R (antagonist; biochemical pActivity 6.59) -> BF-2
LTB4R (antagonist; biochemical pActivity 7.3); ALOX5 (cellular pActivity 5.09) -> TICOLUBANT
LTB4R (antagonist; biochemical pActivity 7.49) -> VI-8
LTB4R (antagonist; biochemical pActivity 7.75; drug target); LTB4R2 (biochemical pActivity 8.18); PPARG (agonist; drug target) -> ETALOCIB
LTB4R (antagonist; biochemical pActivity 7.9; cellular pActivity 6.22); LTB4R2 (biochemical pActivity 7.96); DRD3 (biochemical pActivity 5.71) -> LY223982
LTB4R (antagonist; biochemical pActivity 8.02; drug target); LTB4R2 (antagonist; biochemical pActivity 8.02; drug target) -> CP-195543
LTB4R (antagonist; biochemical pActivity 8.67) -> BIIL 260
LTB4R (antagonist; drug target) -> AMELUBANT
